Organism: Candida parapsilosis CDC317
Source: Gene Ontology annotations (part 1 of 2)
Aspect: biological process
Further genes annotated only to more specific terms: 2473
Evidence codes: ND no data

Genes annotated directly: involved in, ND (3469):
HEX3, CPAR2_105850, CPAR2_303320, CPAR2_404300, RCH1, CPAR2_700210, CPAR2_407390, CPAR2_108610, CIC1, CPAR2_405540, PSP1, CPAR2_200530, ERG2, CPAR2_405430, CPAR2_206790, ATP4, CPAR2_206930, CPAR2_500680.1, CPAR2_205000, KAR9, CPAR2_801610, SWR1, TCP1, CPAR2_405080, CPAR2_601000,
CPAR2_600590, CPAR2_206150, CPAR2_702480, BET2, PGA6, MIM1, CPAR2_601420, CPAR2_102360, CPAR2_808160, CPAR2_402440, CPAR2_400450, SNF4, PDI1, CPAR2_805410, CPAR2_602900, CPAR2_803490, CPAR2_210300, CPAR2_201190, CPAR2_205370, CPAR2_206800, CPAR2_109300, CPAR2_107900, CPAR2_204020, CPAR2_208410, CPAR2_804920,
CPAR2_302050, CPAR2_402150, CPAR2_800010, PTR3, BMT8, CPAR2_803430, CPAR2_403330, DBP5, CPAR2_210190, CPAR2_702180, CPAR2_401900, CPAR2_807370, CPAR2_404750, CPAR2_805430, CPAR2_807950, ALG8, SAC1, CPAR2_403910, CPAR2_500430, CPAR2_104340, VAC8, CPAR2_701480, CPAR2_808540, COX6, CPAR2_108970,
CPAR2_603790, CPAR2_300580, CPAR2_206920, CPAR2_106430, URE2, CPAR2_801140, SLK19, CPAR2_100070, HAP5, LEU1, CPAR2_402250, CPAR2_602050, CPAR2_405320, ATP20, EHD3, CCT8, CPAR2_211670, CPAR2_400290, CPAR2_602700, ECM15, CAT2, CPAR2_400260, CPAR2_104560, CPAR2_302700, CPAR2_207120,
YHM1, CPAR2_809020, CPAR2_503150, STT4, CPAR2_200720, CPAR2_203180, CPAR2_807240, CPAR2_403560, CPAR2_802820, SAL6, CSH3, CPAR2_403380, MSI3, CPAR2_202260, CPAR2_503330, CPAR2_301680, CPAR2_407480, CPAR2_206030, CTA26, CPAR2_704360, CPAR2_701040, CPAR2_213330, THI13, CPAR2_403950, CPAR2_503840,
CPAR2_404350, CPAR2_600230, CPAR2_204270, CSE4, CPAR2_209430, SLM2, CPAR2_206430, CPAR2_301010, RIX7, CPAR2_301100, CPAR2_802360, GNP1, CPAR2_110490, CPAR2_700020, CPAR2_210600, TIM9, CPAR2_808850, ARH2, CPAR2_103980, CYC3, CPAR2_404880, PGA38, GPI19, CPAR2_600380, CPAR2_205200,
CPAR2_803370, CPAR2_102020, CPAR2_807590, CPAR2_203880, CPAR2_105230, CPAR2_805070, CPAR2_201950, CPAR2_207530, CPAR2_100550, CPAR2_801720, CPAR2_214000, ORF1, PEX11, CPAR2_108280, CPAR2_401860, VAC7, CPAR2_402290, CCT2, CPAR2_203230, SDC1, CPAR2_200250, CTN1, CPAR2_302260, PCD1, CPAR2_107110,
CPAR2_211190, CPAR2_801970, ORF5, CPAR2_800690, CPAR2_105370, MNL1, CPAR2_703490, CPAR2_702610, KTI12, CPAR2_806160, CPAR2_701950, CPAR2_300710, CPAR2_203000, UBP1, CPAR2_600150, CPAR2_806940, NPR2, CPAR2_500270, CPAR2_101510, CPAR2_407260, CPAR2_808520, CPAR2_600030, CPAR2_504040, CPAR2_105540, GAL102,
CPAR2_804520, CPAR2_304100, ECM1, CPAR2_804990, MAM33, SCT1, CPAR2_407670, CPAR2_304110, NAG6, CPAR2_807170, CPAR2_701320, CPAR2_701510, CPAR2_700360, GVP36, CPAR2_602520, AXL2, MEC3, CPAR2_600400, CPAR2_601940, CPAR2_104120, PEX8, CPAR2_104150, CPAR2_405580, CPAR2_803940, SET3,
CPAR2_700520, MTR2, CYT2, FAA4, AHP1, CPAR2_209980, CPAR2_401850, OCA1, CPAR2_401140, BLM3, CPAR2_109230, CPAR2_403240, CPAR2_109470, CPAR2_405460, SMP3, CPAR2_807650, CPAR2_209320, CPAR2_807360, CPAR2_206680, URA5, CPAR2_102270, SSR1, CPAR2_203380, CDC34, CPAR2_800030,
CPAR2_806040, PUT2, HIS1, UAP1, CPAR2_211530, DIP2, CPAR2_403320, CPAR2_501840, CPAR2_104410, 5S-rRNA, PGA62, CPAR2_300060, CPAR2_703370, STF2, NCE4, ALG9, CPAR2_103010, CPAR2_206840, CPAR2_501600, CPAR2_407790, IPK2, CPAR2_406900, ADH2, CPAR2_602135, CPAR2_103210,
CPAR2_106510, GCD11, NHP2, DBP3, SSN6, CPAR2_402030, CPAR2_806390, CPAR2_300330, CPAR2_210700, RIC1, NOG1, CPAR2_703440, CPAR2_500830, RUB1, NSA1, CPAR2_405920, CPAR2_501530, ARD, CPAR2_802730, CPAR2_201260, CPAR2_209720, TTR1, ARA1, CPAR2_702620, PGA58,
TRY6, PST3, DBP8, CPAR2_209590, RRP42, CPAR2_204060, CPAR2_206710, CPAR2_407030, CPAR2_702220, PGA45, CPAR2_703700, SHE9, RRD1, CPAR2_108330, ALD6, CPAR2_501780, CPAR2_502460, HGC1, CPAR2_603670, HFL1, CPAR2_400220, CPAR2_201590, nad3, CPAR2_201010, CPAR2_701010,
CPAR2_105460, CPAR2_500740, COX5, CST5, CPAR2_202870, CPAR2_202740, CPAR2_601010, CPAR2_103100, SEO1, CPAR2_108700, CPAR2_105480, FPH1, CPAR2_109160, CPAR2_207100, CPAR2_202790, MCM1, CPAR2_701090, CPAR2_201090, CPAR2_701300, CPAR2_501670, CPAR2_301380, PGA22, CPAR2_406430, CPAR2_701800, CPAR2_214050,
ZUO1, GYP5, ECM38, CPAR2_808610, CPAR2_300980, CPAR2_303910, PWP1, CPAR2_406020, CPAR2_501860, CPAR2_206590, CPAR2_212540, CPAR2_207590, CPAR2_214120, CPAR2_702300, CPAR2_401270, CPAR2_602830, CPAR2_601140, CPAR2_502780, JIP5, CPAR2_702050, CPAR2_803290, CPAR2_201620, CPAR2_108800, CPAR2_214170, SPR1,
BNI4, CPAR2_108490, KIS1, ANB1, CPAR2_702060, CPAR2_101800, YKU80, CPAR2_203700, CPAR2_805530, EMP46, CPAR2_407710, CPAR2_303240, CPAR2_404710, TIM10, HTS1, CPAR2_703870, CPAR2_206830, CPAR2_501070, CPAR2_205820, CPAR2_803220, PGA5, CPAR2_700480, CPAR2_302240, CPAR2_404680, CPAR2_100590,
CPAR2_106850, CPAR2_404490, CPAR2_700410, NSP1, CPAR2_209150, CPAR2_502070, CPAR2_212750, CPAR2_208960, CPAR2_300940, ALK6, TYR1, AMN1, CPAR2_701710, CPAR2_603130, ECM17, CPAR2_212630, CPAR2_501990, CCC1, CPAR2_401260, CPAR2_805370, CPAR2_208900, CPAR2_804510, GCF1, MRF1, CPAR2_402590,
CPAR2_100880, CPAR2_807970, CPAR2_602500, TOA2, COX11, CPAR2_212500, RRP8, CPAR2_204090, CPAR2_303470, CPAR2_401870, CPAR2_104620, DDR48, CPAR2_303430, CPAR2_102910, CYS4, CPAR2_202360, CPAR2_204220, CPAR2_703210, MLS1, WOR3, CPAR2_501280, CPAR2_600860, CPAR2_200440, FGR29, CPAR2_406810,
PGA34, CPAR2_602270, ABG1, CPAR2_300610, CPAR2_702130, PIR32, CPAR2_205520, AFG1, DPM2, POP2, CPAR2_101750, CPAR2_603260, CPAR2_200170, CPAR2_213660, CPAR2_802110, CPAR2_105070, CPAR2_106450, COX15, CPAR2_205350, CPAR2_208610, CPAR2_804010, SRO77, CPAR2_405730, PTC8, CPAR2_808660,
CPAR2_404080, CPAR2_702760, CPAR2_800750, CPAR2_211730, CPAR2_701330, CPAR2_702770, CPAR2_804340, CPAR2_300700, CPAR2_801060, CPAR2_103440, DRS1, IFU5, TAF19, CPAR2_206580, CPAR2_209750, CapafMp06.2, CPAR2_209920, CPAR2_303970, CPAR2_803910, CPAR2_103920, CPAR2_806660, BBC1, CPAR2_213720, CPAR2_600710, PGA30,
CPAR2_402570, CPAR2_407490, HYU1, CPAR2_300830, YSA1, CPAR2_205030, PSY2, CPAR2_102980, CPAR2_105710, HYM1, MCR1, CPAR2_212300, HPA2, CPAR2_704230, CPAR2_207030, CPAR2_703460.1, CPAR2_213990, CPAR2_601160, CPAR2_404700, CPAR2_803140, NEP1, CPAR2_200520, CPAR2_701420, CPAR2_702880, CPAR2_209140,
CPAR2_201650, DFG16, CPAR2_103630, CPAR2_100730, CPAR2_100980, CPAR2_808320, TAF145, RIB5, CPAR2_109330, CPAR2_703570, CPAR2_402820, CPAR2_407930, CPAR2_600260, CPAR2_700170, CPAR2_804850, CPAR2_602220, CPAR2_201300, EGD1, CPAR2_503820, CPAR2_208480, RIM2, CPAR2_406620, CPAR2_700550, EFB1, CPAR2_107370,
FYV5, CPAR2_701990, CPAR2_206420, ERV25, CPAR2_503390, CPAR2_702520, CPAR2_102770, CPAR2_407280, CPAR2_600580, CPAR2_808260, CPAR2_801270, ENP2, CPAR2_205430, CDC73, CPAR2_502260, ACO1, CPAR2_207300, HRT1, CPAR2_105330, CPAR2_302470, CPAR2_800450, CPAR2_502220, MET18, CPAR2_302420, SPB4,
CPAR2_213680, CPAR2_105470, GOA1, CPAR2_500890, CPAR2_206320, SUR7, CPAR2_108680, CPAR2_207240, CPAR2_300520, GBP2, AGP3, CPAR2_204720, CPAR2_402490, CYB5, TRP4, CPAR2_213050, CPAR2_213190, FGR50, CPAR2_206450, CPAR2_212660, CPAR2_503460, JEM1, CPAR2_213560, CPAR2_303010, TRY5,
FLO8, CPAR2_701390, CPAR2_211320, UBC15, CPAR2_213290, CPAR2_200500, CPAR2_302440, CPAR2_803390, CPAR2_300300, ARP4, CPAR2_704140, CPAR2_600940, CPAR2_107030, CPAR2_406300, CPAR2_104200, CPAR2_206770, YTA6, CPAR2_501320, SGT2, CPAR2_704280, MEA1, APC1, CPAR2_803100, CPAR2_801170, CPAR2_600980,
CPAR2_502610, ATP19, CPAR2_300310, CPAR2_800340, UGP1, CPAR2_104890, CPAR2_204040, CPAR2_102380, FOX3, PHO23, CPAR2_806520, CPAR2_602240, CPAR2_104110, CPAR2_501230, MSC7, CPAR2_401020, YTH1, CPAR2_403650, COI1, CPAR2_500960, CPAR2_502800, CPAR2_800180, CPAR2_102480, CPAR2_702410, TIM54,
CPAR2_212640, SRD1, SNG3, SGD1, CPAR2_200890, CPAR2_211700, CPAR2_203550, CPAR2_602000, PIKA, CCE1, BIG1, RPG1A, CPAR2_704270, CPAR2_303870, FRS1, CPAR2_204810, CPAR2_213320, CPAR2_805520, RDH54, SEC20, CPAR2_801040, CPAR2_601550, PDC11, HPD1, ROA1,
CPAR2_107480, DHH1, CPAR2_100270, CPAR2_400870, CPAR2_101440, CSP37, RAM1, CPAR2_802290, GRR1, CPAR2_203980, CPAR2_212090, CPAR2_204170, CPAR2_201370, CPAR2_503240, CPAR2_105350, FGR16, CPAR2_502040, CPAR2_205150, ZPR1, CPAR2_405880, CPAR2_602340, FCA1, CPAR2_601680, CPAR2_109780, HSP12,
AGO1, CPAR2_208810, FAA21, CPAR2_502480, CPAR2_808910, CPAR2_206500, CPAR2_209040, CPAR2_806270, CPAR2_203960, CPAR2_601780, CPAR2_806590, CPAR2_302000, MIG1, GSY1, CPAR2_703380, CPAR2_109510, CPAR2_802310, TRX2, CPAR2_209930, TIM22, CPAR2_808680, CPAR2_207830, CPAR2_200460, CPAR2_106350, BMT7,
CPAR2_204820, PET100, CPAR2_805150, ARF3, GWT1, RRP9, CPAR2_303220, CPAR2_204050, CPAR2_210120, CPAR2_800060, CPAR2_102340, MEP2, CPAR2_808880, CPAR2_702200, CPAR2_202160, CPAR2_500680, CPAR2_603610, PRP42, CPAR2_203900, IST2, CPAR2_104135, CPAR2_502380, CPAR2_208700, GRE3, UTP8,
CPAR2_805160, CPAR2_104970, CPAR2_701940, CPAR2_201850, CPAR2_403310, STB3, CPAR2_400380, MAS2, CPAR2_406200, CPAR2_801380, EXO84, DOA1, CPAR2_601190, COX4, CPAR2_206360, CPAR2_203430, CPAR2_101110, INP51, CPAR2_502570, CPAR2_407660, CPAR2_300440, CPAR2_703830, DIT1, LIG1, CPAR2_805810,
CPAR2_501845, CPAR2_109430, CPAR2_211990, CPAR2_205050, CYS3, CPAR2_504000, CPAR2_803380, CPAR2_808000, CPAR2_401570, CPAR2_200400, GNA1, BUL1, MPT5, CPAR2_803700, CPAR2_502400, CPAR2_401670, RPL24A, CPAR2_603200, SGO1, CPAR2_801570, CPAR2_209500, CPAR2_106015, CPAR2_206100, CPAR2_501210, CPAR2_503210,
CPAR2_200670, CPAR2_601340, CPAR2_400890, CPAR2_211280, CPAR2_203420, GLO1, CPAR2_800740, ANP1, CPAR2_802750, TVP18, FGR32, CPAR2_807740, CPAR2_501500, CSO99, CPAR2_101650, CPAR2_106950, CPAR2_210160, RMP1, CPAR2_304120, CPAR2_701700, CPAR2_703260, CPAR2_209420, CWH8, CPAR2_503120, THI4,
CPAR2_407010, MTP1, CPAR2_805390, CPAR2_204600, CPAR2_401700, PGA14, CPAR2_209580, CPAR2_502970, CPAR2_808720, CPAR2_202880, CPAR2_210340, CPAR2_406120, MED5, CPAR2_500820, CPAR2_800290, UCF1, CPAR2_800910, CPAR2_702490, CPAR2_207520, CPAR2_205560, CPAR2_500480, CPAR2_105120, MXR1, CPAR2_600080, CPAR2_210010,
GYP2, CPAR2_208510, GPR1, SNU114, SPT23, CPAR2_403160, CPAR2_806770, CPAR2_300530, KAR4, CPAR2_107000, CPAR2_806620, CPAR2_806870, CPAR2_302980, CPAR2_702340, CPAR2_201320, CPAR2_804160, CPAR2_801510, TIM23, CPAR2_202730, CPAR2_602930, CPAR2_602540, CPAR2_104990, CPAR2_106920, CPAR2_807340, CPAR2_201890,
SPF1, AYR2, CPAR2_502190, CPAR2_204000, HIT1, CPAR2_500750, STP4, CPAR2_203410, CPAR2_106530, CPAR2_210420, SPT20, ARG11, CPAR2_200030, CPAR2_209210, CSR1, PAM16, CPAR2_800670, CPH2, CPAR2_601230, HOS3, CDG1, CPAR2_804910, CPAR2_802250, CPAR2_502560, CPAR2_400560,
PNG2, CPAR2_203560, CPAR2_703400, CIS2, STP2, RAD9, CPAR2_501950, CPAR2_302290, CPAR2_108000, NUP85, CPAR2_803970, CPAR2_406280, MVB12, AHA1, CPAR2_405150, CPAR2_303210, QDR1, NOT4, CPAR2_105740, CPAR2_600180, SEC3, CPAR2_301220, CPAR2_109110, AGA1, CPAR2_602080,
MIF2, NOP1, SNT1, UTP5, CPAR2_301890, CPAR2_214080, CPAR2_300600, CPAR2_103880, CPAR2_300180, CPAR2_107920, RLM1, URK1, ASR1, EPL1, CPAR2_203670, RBR1, HPT1, CPAR2_210370, CPAR2_201130, CPAR2_602910, EMC9, CPAR2_302010, CPAR2_805490, CPAR2_703500, CWH43,
CPAR2_202830, LYS5, CPAR2_203320, CPAR2_803300, CPAR2_704190, GAC1, CPAR2_703720, CPAR2_801690, CPAR2_404720, HMO1, CPAR2_407220, CPAR2_201380, CPAR2_805760, DUR1,2, CPAR2_702630, CPAR2_201400, CPAR2_208100, RDI1, CPAR2_500050, CPAR2_702500, INO4, COX7, CPAR2_800320, CPAR2_502810, ATP7,
CPAR2_101600, CYB2, CPAR2_403700, CPAR2_601290, ENP1, CPAR2_407320, CPAR2_106410, CPAR2_101540, CPAR2_801010, CPAR2_200040, CPAR2_302960, VID27, CPAR2_203190, CPAR2_401780, CPAR2_210930, CPAR2_202400, ECM21, CTF5, CPAR2_203390, CPAR2_602480, CPAR2_103350, CPAR2_801735, MDS3, CPAR2_804590, SDS24,
CPAR2_211260, CPAR2_808760, CPAR2_303400, CPAR2_404510, TCC1, ATP3, CPAR2_107210, CPAR2_108290, CPAR2_601910, CTF8, CPAR2_807660, CPAR2_602020, CPAR2_407730, GLE1, CPAR2_806550, CPAR2_212040, CPAR2_303850, PNC1, CDC27, CPAR2_209900, DAL1, CPAR2_208800, HSX11, PGA42, CPAR2_201690,
CPAR2_200050, CPAR2_407210, CPAR2_203570, CPAR2_805190, CPAR2_806730, YPT1, CPAR2_102350, FEN1, CPAR2_207560, WHI3, CPAR2_212410, CPAR2_209640, CPAR2_807610, CPAR2_302790, NPL6, CPAR2_500700, RET2, CPAR2_101520, RAD57, CPAR2_804880, CPAR2_104650, CPAR2_104250, TFS1, CPAR2_200860, GPI2,
CPAR2_212260, HMI1, CPAR2_702020, PEX4, CPAR2_807850, CPAR2_302680, RIP1, PHO114, CPAR2_213390, CPAR2_502340, HBR1, CPAR2_100020, CPAR2_102150, CPAR2_502470, CPAR2_807490, GDT1, MAK32, CPAR2_800550, CPAR2_600870, CPAR2_100400, LSM6, CPAR2_207650, REX3, CPAR2_107930, CPAR2_406060,
CPAR2_402920, CPAR2_401030, CPAR2_202200, MTG1, CPAR2_800490, CPAR2_107660, CPAR2_502860, DPP3, SCR2, KSR1, NBP2, CPAR2_102440, CPAR2_502010, CPAR2_202810, CPAR2_100930, CPAR2_402770, TIM13, RPT2, CPAR2_302850, CPAR2_407430, CPAR2_808030, CPAR2_701790, CPAR2_211330, CPAR2_603320, CPAR2_602350,
CPAR2_207750, CAF16, CPAR2_402940, CPAR2_209510, CPAR2_804250, CPAR2_402660, CPAR2_601690, CPAR2_701280, CPAR2_602420, CPAR2_500350, CPAR2_108130, CPAR2_101950, CPAR2_212960, CPAR2_804320, MRP8, CPAR2_501310, CPAR2_209940, NOP4, CPAR2_501510, CPAR2_503080, CPAR2_500390, CPAR2_206250, CPAR2_103180, CPAR2_302950, CPAR2_807180,
CPAR2_205630, CPAR2_104510, CPAR2_803270, MSB2, CPAR2_200610, CPAR2_108200, CPAR2_402460, CPAR2_102060, CPAR2_109080, CPAR2_302830, CPAR2_202020, CPAR2_100780, CPAR2_211790, CPAR2_602410, CPAR2_300340, CPAR2_109010, NRM1, CPAR2_700920, MDM10, CPAR2_206140, KRR1, SEC6, ARP1, CPAR2_700700, CPAR2_207070,
CPAR2_503600, CPAR2_100690, CTA6, LPT1, CPAR2_300650, EFH1, CPAR2_806850, MIT1, PAM17, ZSF1, CPAR2_702930, CPAR2_404010, CPAR2_104195, MON2, CPAR2_800520, CPAR2_210530, CPAR2_407270, USO6, CPAR2_602250, CPAR2_202070, CPAR2_502760, CPAR2_213020, UTP20, FDH3, CPAR2_302150,
CPAR2_600880, CPAR2_406080, CPAR2_212520, YVC1, CPAR2_601130, PHO4, HAT2, CPAR2_103660, CCT5, SER2, CPAR2_203440, CPAR2_801590, CPAR2_107980, CPAR2_600810, SEH1, CPAR2_107120, LPD1, LPI9, CPAR2_600600, CPAR2_406820, RPS10, MFG1, CPAR2_300210, CPAR2_211820, CPAR2_107040,
CPAR2_403960, CPAR2_600620, SAM2, CPAR2_808750, CPAR2_208750, CHS5, CPAR2_402470, CPAR2_500230, CPAR2_403860, SSU81, CPAR2_103600, DFI1, HAS1, CPAR2_603100, PUF3, CPAR2_104730, CPAR2_303250, GIT1, CPAR2_209270, CPAR2_105810, CPAR2_600510, CPAR2_300400, CPAR2_103800, STI1, CPAR2_500500,
BNA4, YPT7, CPAR2_502090, CPAR2_208860, CPAR2_404690, KRE30, PEX12, POP3, CPAR2_407850, RIB1, CPAR2_200060, PRD1, KRE62, CPAR2_405060, CPAR2_207810, CPAR2_100430, CPAR2_200820, CPAR2_103190, CPAR2_802260, VPH2, CPAR2_600770, CPAR2_108150, CPAR2_203770, RIT1, CPAR2_808340,
CPAR2_303330, YBN5, CPAR2_804070, TIM8, CPAR2_806030, CPAR2_703010, SWD2, CPAR2_801320, CPAR2_805360, CPAR2_109030, CDC11, COQ3, DLD1, APG7, ALI1, CPAR2_406210, TIF4631, CPAR2_808840, CPAR2_808890, IRR1, CPAR2_801620, CPAR2_501260, CPAR2_109240, BLP1, CPAR2_201020,
USO5, CPAR2_303150, PEX6, NUC2, PEA2, CRG1, CPAR2_104960, NGT1, CPAR2_213030, CPAR2_802440, CDC43, CPAR2_802870, CPAR2_801990, CDC12, CPAR2_800610, CPAR2_110480, CPAR2_603375, FRE10, FUS1, CPAR2_803360, CPAR2_301690, CPAR2_807800, CPAR2_801940, CPAR2_103730, CPAR2_206960,
COX9, HRQ2, TERT, VTC3, CPAR2_807320, CPAR2_503940, CPAR2_300050, CPAR2_210730, ALO1, CTM1, FGR10, SKI8, CPAR2_107790, CPAR2_808490, SAM37, CPAR2_807620, ELC1, NOP15, CPAR2_300780, SEC65, CPAR2_201330, CPAR2_401510, CUE5, 25S rRNA, CPAR2_701520,
CPAR2_405390, CPAR2_404630, CPAR2_206820, CPAR2_210220, CPAR2_407740, CPAR2_601880, SPC2, GRP1, CPAR2_109270, SEN1, CPAR2_301870, CPAR2_806360, CPAR2_105770, CPAR2_404030, CPAR2_700540, CPAR2_801780, RIM8, CPAR2_204850, CPAR2_204100, CPAR2_202860, VPS11, OP4, CPAR2_208220, STN1, CPAR2_213430,
CPAR2_207340, CPAR2_303990, CPAR2_301370, CPAR2_106540, CPAR2_808250, PGA25, CPAR2_102510, CPAR2_200840, MNN11, BTA1, CPAR2_703000, CPAR2_107950, CPAR2_201140, CPAR2_805620, CPAR2_503380, PDR6, CPAR2_500140, CPAR2_808310, CPAR2_407000, CPAR2_108310, CPAR2_105630, CPAR2_703760, CPAR2_203070, RER2, CKB1,
CPAR2_207840, VID21, CPAR2_407200.1, NAN1, ADH4, AFP99, RTA3, NCB2, CPAR2_808470, CPAR2_103300, CPAR2_301460, COQ6, PGA27, CPAR2_108510, CPAR2_603060, FGR15, CPAR2_206620, TIM50, BUD14, HYR31, CPAR2_807390, CPAR2_404910, CPAR2_501240, CPAR2_702380, BUD31,
CPAR2_212820, CPAR2_200930, AVT7, MED16, PEP7, CPAR2_300020, CPAR2_212020, MCU1, CPAR2_603170, CPAR2_700770, VPS52, INT1, CPAR2_213550, RVB2, CPAR2_212340, TIM44, OPI3, VPS8, ECM7, CPAR2_402500, CPAR2_212310, CPAR2_208140, CPAR2_204290, CPAR2_213830, AIP2,
CapafMp11, WSC2, CPAR2_200630, CPAR2_212400, CPAR2_802390, CPAR2_807860, TRM9, CPAR2_403270, CPAR2_404430, EDC3, CPAR2_406590, CPAR2_210680, CPAR2_804110, NAT2, CPAR2_301140, CPAR2_107570, CPAR2_105040, CPAR2_104310, CPAR2_109940, CPAR2_104860, VMA22, CPAR2_107150, CPAR2_501190, CPAR2_210390, CPAR2_704150,
CPAR2_201240, CPAR2_807470, CPAR2_808440, AVT1, CPAR2_210810, DRE2, SUB2, CEF1, CPAR2_600930, CPAR2_804550, CPAR2_205340, CPAR2_301190, ANT1, COX8, CPAR2_105090, PDC2, CPAR2_801670, CPAR2_806000, CPAR2_808070, CPAR2_702650, CPAR2_101140, CPAR2_602860, CPAR2_110230, SET1, CPAR2_300900,
CPAR2_703580, CPAR2_210780, CPAR2_201700, CPAR2_302560, CPAR2_302750, CPAR2_800140, CPAR2_403730, EMP70, CPAR2_407230, GUA1, CPAR2_808630, CPAR2_206970, CPAR2_203080, PPZ1, CPAR2_211980, CPAR2_302370, PGA52, CPAR2_208500, RAV2, CPAR2_602190, CPAR2_807220, CPAR2_703040, CPAR2_201050, SADH, ATP5,
ATP17, CPAR2_700850, CPAR2_703860, LMO1, CPAR2_201200, RBT1, SFH5, CPAR2_203470, ATP16, CPAR2_806840, CPAR2_404850, CPAR2_106200, CPAR2_702700, CPAR2_205450, CPAR2_805060, PHB2, PGA13, CPAR2_404520, CPAR2_803110, CPAR2_405230, RIM21, CPAR2_502880, NAR1, PIR1, CPAR2_106720,
CPAR2_502850, CPAR2_106990, CPAR2_809060, CPAR2_801750, RCT1, CPAR2_213220, CPAR2_803810, DOT6, CPAR2_213380, CPAR2_407140, KCH1, CPAR2_702820, CPAR2_205650, CPAR2_101490, CPAR2_805650, CPAR2_205810, CPAR2_702900, CPAR2_807080, CPAR2_302860, CPAR2_703060, CPAR2_703670, CPAR2_210850, CPAR2_700180, PGA39, CPAR2_304150,
CPAR2_212430, CPAR2_204340, CPAR2_801000, CPAR2_400420, FAL1, CPAR2_300160, CPAR2_202840, CPAR2_301530, AGE2, CPAR2_503850, SAM51, CPAR2_302690, IRS4, CPAR2_502710, CPAR2_600840, CPAR2_500840, RIB4, COX17, CPAR2_209050, CPAR2_803610, CPAR2_300090, CPAR2_205220, CPAR2_200010, QCR8, CPAR2_207160,
CPAR2_803860, CPAR2_701180, CPAR2_102730, CPAR2_100990, CPAR2_202470, CPAR2_805210, RXT3, CPAR2_205600, CPAR2_401950, CPAR2_109610, CPAR2_106740, CPAR2_107600, CPAR2_805200, CPAR2_206010, CPAR2_300810, CPAR2_501630, CPAR2_502410, CPAR2_109380, CPAR2_212480, ATP14, CPAR2_406140, CPAR2_804670, CPAR2_201080, CPAR2_102130, CPAR2_403880,
SFT1, NOC2, CPAR2_807640, MBF1, CPAR2_400360, CPAR2_206560, MNX3, CPAR2_105620, CPAR2_104460, CPAR2_803690, CPAR2_100390, CPAR2_204420, NUP82, CPAR2_302130, ATX1, RBR3, ALD5, CPAR2_204140, CPAR2_108810, CPAR2_603000, LHS1, CPAR2_212450, SYN8, CPAR2_404110, CPAR2_212930,
CPAR2_401100, CPAR2_108450, CPAR2_203020, CPAR2_203650, CPAR2_210320, GUP1, CPAR2_801840, CPAR2_402760, CPAR2_104160, CPAR2_108460, CPAR2_601700, CPAR2_108980, CPAR2_601980, CPAR2_204660, ECM331, CPAR2_205540, CPAR2_701310, CDC53, CPAR2_212000, CPAR2_213500, SLD5, CPAR2_804960, CPAR2_400840, CPAR2_302910, CPAR2_102290,
CPAR2_101990, CPAR2_603120, FGR44, UTP22, RPP1B, MED3, RPN7, CPAR2_304000, QCR9, CPAR2_201120, CPAR2_209470, CPAR2_804620, HNT1, CPAR2_102570, CPAR2_206300, CPAR2_701250, CPAR2_808800, SUI2, TUS1, CPAR2_202220, CPAR2_804800, ACB1, CPAR2_101780, CPAR2_700150, CPAR2_806880,
SSZ1, CPAR2_101900, CPAR2_807210, CPAR2_201040, CPAR2_404870, RAP1, PTH2, CPAR2_806540, PGA53, CPAR2_501720, OBPA, CPAR2_209100, CPAR2_110140, MRPL40, CPAR2_401540, CPAR2_805770, CPAR2_110150, CPAR2_804870, GLO3, CPAR2_500490, CPAR2_209650, CPAR2_107740, CPAR2_207700, CPAR2_302460, CPAR2_406630,
CPAR2_702350, CPAR2_807140, CPAR2_202990, CPAR2_302340, CPAR2_102460, CPAR2_102820, CPAR2_105870, CPAR2_301070, CPAR2_503370, CPAR2_300320, TOS1, RPN6, CPAR2_207460, MED21, CPAR2_203620, CPAR2_601840, CPAR2_805720, CPAR2_102050, CPAR2_702710, CPAR2_202460, SEC12, CPAR2_600950, CPAR2_205680, CPAR2_210030, CPAR2_807200,
CPAR2_205960, CPAR2_107300, CPAR2_107880, NHP6A, CPAR2_405990, CPAR2_603410, CPAR2_100960, CPAR2_213890, CPAR2_206210, PPT1, CPAR2_808190, FUM11, CHS3, CPAR2_210970, CPAR2_403090, CPAR2_108820, CPAR2_207180, CPAR2_503950, CPAR2_300690, HHF1, ASG7, CPAR2_211460, CPAR2_203340, CPAR2_106880, CPAR2_806210

GO term: biological_process
A biological process is the execution of a genetically-encoded biological module or program. It consists of all the steps required to achieve the specific biological objective of the module. A biological process is accomplished by a particular set of molecular functions carried out by specific gene products (or macromolecular complexes), often in a highly regulated manner and in a particular temporal sequence.
Identifier: GO:0008150
Synonyms: biological process; physiological process
Child terms with annotated genes: cellular process (2259); reproductive process (82); developmental process (26); growth (2); homeostatic process (36); biological process involved in interspecies interaction between organisms (7); response to stimulus (284); localization (551); biological process involved in intraspecies interaction between organisms (3); biological regulation (464); detoxification (24)
